Gene set: ehmt1
Organism: Homo sapiens
Source: Harmonizome dataset GeneRIF Biological Term Annotations
Set type: biological term
Association: gene-biological term associations from literature-supported statements describing functions of genes
Measurement: association by literature curation
euchromatic histone-lysine N-methyltransferase 1. The protein encoded by this gene is a histone methyltransferase that is part of the E2F6 complex, which represses transcription. The encoded protein methylates the Lys-9 position of histone H3, which tags it for transcriptional repression. This protein may be involved in the silencing of MYC- and E2F-responsive genes and therefore could play a role in the G0/G1 cell cycle transition. Defects in this gene are a cause of chromosome 9q subtelomeric deletion syndrome (9q-syndrome, also known as Kleefstra syndrome). Alternative splicing results in multiple transcript variants. [provided by RefSeq, May 2014] (NCBI Entrez Gene Database, 79813)

Genes (3):
- EHMT1 (euchromatic histone lysine methyltransferase 1)
- MDM2 (MDM2 proto-oncogene)
- NFKB1 (nuclear factor kappa B subunit 1)
